Gene list: regulation of establishment of cell polarity (GO:2000114)
Species: Caenorhabditis elegans
Database: WormEnrichr library GO Biological Process AutoRIF
Set type: genes linked to the term through PubMed papers that mention both

Genes (34):
- dlc-1 (Dynein light chain 1, cytoplasmic)
- nmy-2 (Myosin-11)
- let-99 (Protein let-99)
- par-3 (PDZ domain-containing protein;Partitioning defective protein 3)
- pkc-3 (Protein kinase C-like 3)
- kin-18 (Serine/threonine-protein kinase SULU)
- nud-2 (Protein nud-2)
- unc-73 (CRAL-TRIO domain-containing protein;DH domain-containing protein;Rho guanine nucleotide exchange factor 26;Triple functional domain protein)
- tpa-1 (Protein kinase C-like 1)
- nop-1 (Pseudocleavage protein nop-1)
- kin-1 (cAMP-dependent protein kinase catalytic subunit)
- nab-1 (Neurabin-1)
- pkc-2 (Protein kinase C;Protein kinase C-like 2)
- mex-5 (Zinc finger protein mex-5)
- unc-34 (VASP tetramerization domain-containing protein;VASP_tetra domain-containing protein;WH1 domain-containing protein)
- lig-4 (DNA ligase IV)
- strd-1 (STE20-related kinase adapter protein strd-1)
- ifb-2 (Intermediate filament protein ifb-2)
- unc-53 (Adapter protein unc-53;Calponin-homology (CH) domain-containing protein)
- skn-1 (BZIP domain-containing protein;Protein skinhead-1)
- plr-1 (putative E3 ubiquitin-protein ligase plr-1)
- pac-1 (GTPase-activating protein pac-1;PH domain-containing protein;Rho-GAP domain-containing protein)
- rho-1 (Ras-like GTP-binding protein rhoA)
- dyn-1 (Dynamin)
- unc-83 (KASH domain-containing protein;Nuclear migration protein unc-83)
- gsk-3 (Glycogen synthase kinase-3)
- ifc-2 (IF rod domain-containing protein;Intermediate Filament, C;Intermediate filament protein ifc-2)
- cyk-3 (Ubiquitin carboxyl-terminal hydrolase cyk-3)
- cyb-3 (G2/mitotic-specific cyclin-B3)
- par-6 (Partitioning defective protein 6)
- bicd-1 (Protein bicaudal D homolog)
- egal-1 (Egalitarian protein homolog)
- pkc-1 (Protein kinase C;Protein kinase C-like 1B)
- lis-1 (Lissencephaly-1 homolog)
